# chloride:bicarbonate antiporter activity

Organism: Canis lupus familiaris
Source: Gene Ontology annotations
Aspect: molecular function
Evidence codes: IBA biological aspect of ancestor; IEA electronic annotation

Enables the transfer of a solute or solutes from one side of a membrane to the other according to the reaction: chloride(in) + HCO3-(out) = chloride(out) + HCO3-(in).

Genes annotated directly (3):
- SLC26A11 (solute carrier family 26 member 11): enables, IEA
- SLC4A9 (solute carrier family 4 member 9): enables, IEA
- SLC4A2 (solute carrier family 4 member 2): enables, IEA

Genes annotated directly: enables, IBA (5):
SLC26A2, SLC26A8, SLC26A1, SLC26A9, SLC26A5

Genes annotated directly: enables, IBA; IEA (4):
CELSR3 SLC26A4 SLC26A7 SLC4A3

Further genes annotated to more specific terms (1):
SLC4A8

Identifier: GO:0140900
Synonyms: bicarbonate:chloride antiporter activity; chloride:hydrogencarbonate antiporter activity
Parent terms: is a solute:inorganic anion antiporter activity; is a chloride transmembrane transporter activity; is a bicarbonate:monoatomic anion antiporter activity
Child terms with annotated genes: sodium,bicarbonate:chloride antiporter activity (2)
